Organism: Schizosaccharomyces pombe
Source: Gene Ontology annotations
Aspect: biological process
Evidence codes: IBA biological aspect of ancestor

Genes annotated directly (1):
- nbr1 (protein Nbr1): involved in, IBA

GO term: protein targeting to vacuole involved in autophagy
The process of directing proteins towards the vacuole using signals contained within the protein, occurring as part of autophagy, the process in which cells digest parts of their own cytoplasm.
Identifier: GO:0071211
Parent terms: is a protein targeting to vacuole; part of autophagy
